Gene list: Proplastid
Species: Homo sapiens
Database: Enrichr library Jensen COMPARTMENTS
Set type: proteins located in a subcellular compartment
Resource: http://compartments.jensenlab.org/

Genes (45):
PPAT MGAM TPI1 TALDO1 SAMHD1 PYGL GCK PHGDH TERC DAG1 PAPSS1 GOT2 CDSN SHMT2 HK1 NUS1 FAAH HK2 SHMT1 MTERF1 UNC5CL EMP2 PAPSS2 ELAC2 PYGB
MT-TM CA2 MPG ATP5F1E SRP54 DECR1 PSAT1 PRPS2 GLUL ME1 GOT1 NT5M GPT YME1L1 HK3 SPEG ASNS AGPS RPL21 PPIA
